# decreased renal fat pad weight

Organism: Mus musculus
Source: Mouse Genome Informatics, Mammalian Phenotype annotations of single-gene genotypes

less than average weight of the encapsulated adipose tissue associated with the kidney

Genes whose perturbation gives this phenotype (10):
- Adipor2 (adiponectin receptor 2): Adipor2<tm1Dgen>/Adipor2<tm1Dgen> PMID:17327425
- Apol6 (apolipoprotein L 6): Apol6<em1Hsul>/Apol6<em1Hsul> PMID:38167864
- Bscl2 (BSCL2 lipid droplet biogenesis associated, seipin): Bscl2<tm1.1Lchan>/Bscl2<tm1.1Lchan> PMID:22269949
- Ccny (cyclin Y): Ccny<tm1.1Smoc>/Ccny<tm1.1Smoc> PMID:26161966
- G0s2 (G0/G1 switch gene 2): G0s2<tm1(KOMP)Vlcg>/G0s2<tm1(KOMP)Vlcg> PMID:24194501
- Plaat3 (phospholipase A and acyltransferase 3): Plaat3<tm1.1Hsul>/Plaat3<tm1.1Hsul> PMID:19136964
- Sh3pxd2b (SH3 and PX domains 2B): Sh3pxd2b<tm1.1Arte>/Sh3pxd2b<tm1.1Arte> PMID:27711054
- Sik3 (SIK family kinase 3): Sik3<tm1Htake>/Sik3<tm1Htake> PMID:22662228
- Sprtn (SprT-like N-terminal domain): Sprtn<tm1Yjm>/Sprtn<tm1Yjm> PMID:25501849
- Tnks (tankyrase, TRF1-interacting ankyrin-related ADP-ribose polymerase): Tnks<Gt(RRC239)Byg>/Tnks<Gt(RRC239)Byg> PMID:19651815

Identifier: MP:0009303
Synonyms: decreased renal fat depot weight; reduced renal fat depot weight; reduced renal fat pad weight
Parent terms: is a abnormal renal fat pad morphology
